# TRACHEA

Organism: Homo sapiens
Source: Enrichr library TISSUES Curated 2025
Set type: genes or proteins expressed in a tissue or cell type
Resource: https://tissues.jensenlab.org/Search

Genes (528):
BPIFA1 RPRD2 DCAF12 ANKMY1 PEX13 TOP3A TMEM71 ALG13 WWC3 KLF9 CEP41 ALKBH8 PPP2R2A NR5A2 CCDC78 LCP2 ZNF844 DNAH2 WWP2 PIAS1 SMCHD1 TACR2 LARP4B ZDHHC21 SLC5A1
PPIP5K1 CDC40 SCYL2 FZD4 COPS7B FLT1 SLC44A3 ZNF619 MFAP1 BPNT1 HLA-DQA1 HSD17B13 ZNF561 CYP4F3 CDHR2 MAP2K3 ST6GAL1 SNX31 CMTR2 VGLL4 MRRF BCAT1 XIRP1 SAMHD1 FAM86B1
MTMR6 CRB3 RGS4 LAD1 POC1B-GALNT4 TSPAN31 TDRD1 BPIFB2 B3GALT5 SCAF4 SEC22C HGSNAT ABCB9 NXF1 GULP1 MPP3 ZBTB25 LGI1 DTHD1 SP7 TRAPPC11 CDHR3 MANBAL CDKAL1 TP53INP1
TRPS1 PLEKHG7 GZF1 SLC25A17 CFAP47 ATP6V1D UBR3 PRORP DGCR2 PLD5 MASP1 ACBD3 TM4SF18 UFC1 KCNAB1 HHAT YIPF6 SMPDL3B ZBTB11 CD200R1 OS9 CRACR2A BCL2L14 KDM7A SACK1D
PRMT9 TNFAIP3 STRN3 ZNF555 GNAI1 MFN1 ARCN1 NPNT STOML2 SOX13 EDIL3 FOXA1 PSMA5 KCTD20 ZNF493 RFWD3 DMBT1 GLG1 MKS1 ULK4 MRPL41 IREB2 DNAH12 RASSF6 DIPK2A
KIT SLC19A2 BAG4 SPIN3 F11R GATAD1 VSIG2 CCR2 RAB37 CIBAR2 EPS15 NUMB POFUT3 RAB29 ASPH SLC22A5 UBXN4 SMAP2 TRIM14 B2M TMEM237 SHOC2 ANKRD26 ZC3H7B EDC4
API5 OSBPL6 PRPSAP2 GPR155 CRISP3 SLC11A2 ZNG1A RBL2 SEC22A RNF34 JARID2 ZMYND8 CIPC MACC1 TXNRD1 H2AC6 FKBP9 TLE3 RBMS3 RERG PTK2 KIF23 PNPLA7 PDGFD PPP2R3A
IRF2 TMEM243 DPY19L3 SLC30A6 TCF12 AIF1L CFAP206 KCNK5 ACOX1 UBXN2B GART DDI2 SLC35A2 IL15RA PTGFR BCAP31 CXCL17 DEFB103B UTY ADH7 NR4A1 TBC1D8 PAFAH1B2 ZNF655 OSBPL10
GK5 TPT1 CLDN22 UGCG NUP43 CASP4 GBA2 WDR4 SLC30A5 SP3 LZIC DDX42 RAPGEF4 NEDD4 NUDT12 MARCHF7 VKORC1L1 ABCD2 ARHGAP39 GALNT2 GRHL1 SLC16A5 PRSS23 TRPM4 PFKFB3
FAM111B SUSD1 PDIK1L ZG16B SLC2A1 C1QTNF7 MEOX2 KITLG RHOBTB2 CELF1 TMCO1 ECE1 PHC2 STAM2 C5AR2 GPC4 CCNDBP1 SAXO2 ALDH3A2 METAP1 CCDC68 VWA3A SLC30A7 DEFB103A MGAT4A
TOM1L1 DAGLB LRRC28 GAS7 CIAO2A SERPINB11 CFAP221 SOX5 TINAGL1 CADPS2 ATXN2 ATP1A4 MUC5AC TSGA10 PROS1 RPS6KB1 NUDT4 SEMA3E FNDC3B NCOA4 RSPH3 ARHGAP5 GHITM ANKFY1 RBMX2
PTGR3 RPS4Y1 TAF2 STATH ANXA8L1 PHF8 USP6NL MECOM THTPA ATRN SNX18 CCDC25 DCUN1D1 CCDC69 DPP9 MOGAT2 HPS4 PRKACB FMO5 ARF3 DNAI1 ZNF438 CDC50A BORCS7 GAB3
PRKAB2 PCNT HDAC9 GPD2 SERPINB3 HINT3 RPRD1A RRM2B TMEM79 DCTN1 ZNF615 FAM114A1 MCAM SPATA18 IL6R ZSCAN2 INAVA ITCH TNFRSF19 TMEM184A CHRFAM7A PIGL UAP1L1 GADL1 UTP23
NRIP2 EDNRA ST8SIA4 PRKAA1 ETV1 CFAP299 RAD9A TMEM45B ELOF1 ATP5F1C EIF3M CREB5 ZNF461 TECPR1 ALS2CL SGCD MARVELD2 SBSPON ZNF33A NUP160 TBC1D4 TC2N SQSTM1 ZC3H14 SCNN1A
PDGFRA RPL37 H2BC15 FECH PFKFB2 DRC3 ATP12A SLC60A1 CLIC2 PCDHB11 SLITRK6 MORC3 SLC28A3 MATN1 DCTN5 ARF6 MYSM1 IL2RB SLC23A1 MCC IL5RA UGT2A2 KDM4C PCSK1 MAPRE2
CYBRD1 EMB PARP9 CWF19L2 PPIA SLC39A6 ETFA DAXX RSU1 CRKL CCDC39 PEDS1 VAC14 HP1BP3 MMAB ADGRG5 LTF ATP6V0A4 NCEH1 ATOSA OGDH MED6 MCMDC2 MINDY1 NAMPT
CLCN3 FRMD8 NUDCD2 RBM4 TBC1D22B SDR16C5 SLC16A14 ENOSF1 AP4S1 CANX MAPK6 BTLA PLEKHB1 PHF20 STAU1 MMS19 EPN3 RIBC1 HYOU1 GRAMD1C KCNT2 KIAA0753 ZBTB41 TIRAP SMARCD2
RBM18 EHF TCN1 PIGK ATG14 AMMECR1L KBTBD2 CD28 IGFBP7 ZSCAN9 STOML3 IL33 FHL5 MSI2 CRISPLD1 ZFYVE26 TOP1 AREL1 FCRL3 TRAF6 PARP14 MOB4 ENTPD1 ZNF17 NEK10
PUM2 FA2H GABRP GJB4 NANOS3 ARSK TLCD5 CDH19 FEM1C KRI1 SH2D3A COL21A1 POLK DUOX1 EPS8 CHURC1 SRP54 SLC15A2 OAS2 GRAMD2B CDK17 CCNT2 ITPRID1 ADIPOR2 NBEAL1
RAB39A ZKSCAN4 CA12 ATXN7 PCDHB13 CYP4X1 GCSAML TIFA SSR3 SRSF3 DNAI4 RRP7A GBP6 CALCRL ABI3BP RNF138 GFRA1 GATD1 DNAJA4 AQP3 CCPG1 MARS2 NCKAP1 MPZL3 ERO1A
DMGDH DCAF11 DIS3 CHFR NECTIN4 ARL6 HABP2 CD302 ZNF283 RNF145 MYO1E ZNF597 CPNE3 PTGS1 CRNKL1 SLC39A8 MAP3K7 SPNS1 CD109 PIK3C2A CEBPG VAV3 IARS1 VRK3 VEGFC
ZNF260 ITGA10 LIMS1
